# Leber hereditary optic neuropathy with demyelinating disease of CNS

Organism: Homo sapiens
Source: Alliance of Genome Resources disease annotations
Evidence codes: IEA electronic annotation

A Leber plus disease characterized by Leber hereditary optic neuropathy and demyelination in the central nervous system.

Associated genes (1):
- MECR (mitochondrial trans-2-enoyl-CoA reductase): implicated via orthology, IEA based on ETR1 (Sce)

Identifier: DOID:0111756
Synonyms: optic atrophy with demyelinating disease of CNS
Parent terms: is a Leber plus disease; is a Hereditary Central Nervous System Demyelinating Diseases
